microRNA set: GO0070728 leucine binding
Species: Homo sapiens
Database: miEAA, miRWalk GO mature

microRNAs (9):
- hsa-miR-335-5p
- hsa-miR-99a-5p
- hsa-miR-92a-3p
- hsa-miR-93-3p
- hsa-miR-1226-3p
- hsa-miR-185-5p
- hsa-miR-25-3p
- hsa-miR-193b-3p
- hsa-miR-93-5p
